GO term: signal peptidase complex
Species: Canis lupus familiaris
Database: Gene Ontology annotations
Description: A protein complex that is located in the endoplasmic reticulum membrane and cleaves the signal sequence from precursor proteins following their transport out of the cytoplasmic space.
Identifier: GO:0005787
Parent terms: is a membrane protein complex; is a endoplasmic reticulum protein-containing complex; is a serine-type endopeptidase complex; part of endoplasmic reticulum membrane
Aspect: cellular component
Evidence codes: IBA biological aspect of ancestor; IDA direct assay; IEA electronic annotation

Genes annotated directly (6):
- SEC11C (SEC11 homolog C, signal peptidase complex subunit): part of, IDA PMID:3511473; IDA PMID:8444896; IDA PMID:8632014; IBA; 1 more
- SEC11A (SEC11 homolog A, signal peptidase complex subunit): part of, IDA PMID:3511473; IDA PMID:8444896; IDA PMID:8632014; IBA; 1 more
- SPCS3 (signal peptidase complex subunit 3): part of, IDA PMID:3511473; IDA PMID:8444896; IDA PMID:8632014; IEA
- SPCS1 (signal peptidase complex subunit 1): part of, IDA PMID:3511473; IDA PMID:8444896; IDA PMID:8632014; IEA; 1 more
- A0A8I3PYH6: part of, IBA; IEA
- SPCS2 (signal peptidase complex subunit 2): part of, IDA PMID:3511473; IDA PMID:8444896; IDA PMID:8632014; IEA; 1 more
